Phenotype: Multiple lipomas
Species: Homo sapiens
Database: Human Phenotype Ontology gene annotations
Description: The presence of multiple lipomas (a type of benign tissue made of fatty tissue).
Identifier: HP:0001012
Synonyms: Lipomata; Multiple fatty lumps
Parent terms: is a Lipomatous tumor
Child terms with annotated genes: Subcutaneous lipoma (6); Testicular lipomatosis (1); Multiple central nervous system lipomas (5)

Genes with this phenotype in their diseases (35):
- ABCC6 (ATP binding cassette subfamily C member 6): Pseudoxanthoma elasticum (ORPHA:758, occasional)
- AKT1 (AKT serine/threonine kinase 1): Proteus syndrome (OMIM:176920)
- AP2S1 (adaptor related protein complex 2 subunit sigma 1): familial hypocalciuric hypercalcemia 3 (OMIM:600740)
- APC (APC regulator of Wnt signaling pathway): familial adenomatous polyposis 1 (OMIM:175100)
- CDKN1B (cyclin dependent kinase inhibitor 1B): Multiple endocrine neoplasia type 1 (ORPHA:652, frequent)
- CDKN2B (cyclin dependent kinase inhibitor 2B): Multiple endocrine neoplasia type 1 (ORPHA:652, frequent)
- ENPP1 (ectonucleotide pyrophosphatase/phosphodiesterase 1): Pseudoxanthoma elasticum (ORPHA:758, occasional)
- FGFR1 (fibroblast growth factor receptor 1): Encephalocraniocutaneous lipomatosis (ORPHA:2396, very frequent)
- FLCN (folliculin): Birt-Hogg-Dubé syndrome (ORPHA:122, occasional); Birt-Hogg-Dube syndrome 1 (OMIM:135150)
- FUZ (fuzzy planar cell polarity protein): neural tube defects, susceptibility to (OMIM:182940)
- GNA11 (G protein subunit alpha 11): familial hypocalciuric hypercalcemia 2 (OMIM:145981)
- HEPACAM (hepatic and glial cell adhesion molecule): Macrocephaly-intellectual disability-autism syndrome (ORPHA:210548, occasional)
- KCTD1 (potassium channel tetramerization domain containing 1): scalp-ear-nipple syndrome (OMIM:181270, 1/17)
- KRAS (KRas proto-oncogene, GTPase): Encephalocraniocutaneous lipomatosis (ORPHA:2396, very frequent)
- LEMD3 (LEM domain containing 3): Melorheostosis with osteopoikilosis (ORPHA:1879, occasional)
- MEN1 (menin 1): Multiple endocrine neoplasia type 1 (ORPHA:652, frequent)
- MFN2 (mitofusin 2): multiple symmetric lipomatosis (OMIM:151800, 3/3); Multiple symmetric lipomatosis (ORPHA:2398, very frequent)
- MSTO1 (misato mitochondrial distribution and morphology regulator 1): mitochondrial myopathy-cerebellar ataxia-pigmentary retinopathy syndrome (OMIM:617675)
- MT-ND5 (mitochondrially encoded NADH dehydrogenase 5): MERRF (ORPHA:551, frequent)
- MT-RNR1 (mitochondrially encoded 12S RNA): MERRF (ORPHA:551, frequent)
- MT-TF (mitochondrially encoded tRNA phenylalanine): MERRF (ORPHA:551, frequent)
- MT-TH (mitochondrially encoded tRNA histidine): MERRF (ORPHA:551, frequent)
- MT-TK (mitochondrially encoded tRNA lysine): MERRF (ORPHA:551, frequent); Mitochondrial DNA-related cardiomyopathy and hearing loss (ORPHA:1349, occasional)
- MT-TL1 (mitochondrially encoded tRNA leucine 1 (UUA/G)): MERRF (ORPHA:551, frequent)
- MT-TP (mitochondrially encoded tRNA proline): MERRF (ORPHA:551, frequent)
- MT-TQ (mitochondrially encoded tRNA glutamine): MERRF (ORPHA:551, frequent)
- MT-TS1 (mitochondrially encoded tRNA serine 1 (UCN)): MERRF (ORPHA:551, frequent)
- MT-TS2 (mitochondrially encoded tRNA serine 2 (AGU/C)): MERRF (ORPHA:551, frequent)
- PIK3CA (phosphatidylinositol-4,5-bisphosphate 3-kinase catalytic subunit alpha): Hemihyperplasia-multiple lipomatosis syndrome (ORPHA:276280, occasional)
- PRDM10 (PR/SET domain 10): Birt-Hogg-Dubé syndrome (ORPHA:122, occasional); Birt-Hogg-Dube syndrome 2 (OMIM:620459, 7/7)
- PTEN (phosphatase and tensin homolog): Macrocephaly-intellectual disability-autism syndrome (ORPHA:210548, occasional)
- SPRED1 (sprouty related EVH1 domain containing 1): Legius syndrome (OMIM:611431, 11/40); Legius syndrome (ORPHA:137605, occasional)
- TBXT (T-box transcription factor T): neural tube defects, susceptibility to (OMIM:182940)
- VANGL1 (VANGL planar cell polarity protein 1): neural tube defects, susceptibility to (OMIM:182940)
- VANGL2 (VANGL planar cell polarity protein 2): neural tube defects, susceptibility to (OMIM:182940)

Further genes annotated to more specific terms (5):
- ALDH3A2 (aldehyde dehydrogenase 3 family member A2)
- ALX1 (ALX homeobox 1)
- ALX3 (ALX homeobox 3)
- BMPR1A (bone morphogenetic protein receptor type 1A)
- ZSWIM6 (zinc finger SWIM-type containing 6)
